Organism: Mus musculus
Source: Alliance of Genome Resources curated wild-type expression
Aspect: anatomical structure

Genes expressed here (52):
- Wnt1 (WNT family member 1): (TS25, RNA in situ)
- Sqstm1 (sequestosome 1): (TS23, RNA in situ)
- Lhx4 (LIM homeobox protein 4): (TS23, RNA in situ)
- Six6 (sine oculis-related homeobox 6): (TS23, RNA in situ)
- Sox10 (SRY (sex determining region Y)-box 10): (TS25, RNA in situ); (TS25, RNA in situ) PMID:21905163
- Rtn4 (reticulon 4): (TS23, RNA in situ)
- Ilf3 (interleukin enhancer binding factor 3): (TS25, RNA in situ) PMID:21905163; (TS25, RNA in situ)
- Wnt2b (wingless-type MMTV integration siteWNT): (TS25, RNA in situ)
- Mif (macrophage migration inhibitory factor (glycosylation-inhibiting factor)): (TS25, RNA in situ) PMID:21905163; (TS25, RNA in situ)
- Wnt11 (WNT family member 11): (TS25, RNA in situ)
- Rnf187 (ring finger protein 187): (TS25, RNA in situ); (TS25, RNA in situ) PMID:21905163
- Ptk2 (PTK2 protein tyrosine kinase 2): (TS25, RNA in situ) PMID:21905163; (TS25, RNA in situ)
- Rspo4 (R-spondin 4): (TS25, RNA in situ)
- Wdr77 (WD repeat domain 77): (TS25, RNA in situ) PMID:21905163; (TS25, RNA in situ)
- Krt20 (keratin 20): (TS25, RNA in situ) PMID:21905163; (TS25, RNA in situ)
- Actg2 (actin, gamma 2, smooth muscle, enteric): (TS25, RNA in situ); (TS25, RNA in situ) PMID:21905163
- Dnmt1 (DNA methyltransferase 1): (TS24, RNA in situ); (TS25, RNA in situ); 2 more
- Rac1 (Rac family small GTPase 1): (TS25, RNA in situ); (TS25, RNA in situ) PMID:21905163
- Meis1 (Meis homeobox 1): (TS23, RNA in situ)
- Wnt9a (WNT family member 9A): (TS25, RNA in situ)
- Kdm1a (lysine (K)-specific demethylase 1A): (TS24, RNA in situ); (TS25, RNA in situ); 2 more
- Ddr2 (discoidin domain receptor family, member 2): (TS25, RNA in situ) PMID:21905163; (TS25, RNA in situ)
- Lef1 (lymphoid enhancer binding factor 1): (TS25, RNA in situ) PMID:21905163
- Ebf3 (early B cell factor 3): (TS25, RNA in situ) PMID:21905163; (TS25, RNA in situ)
- Zeb2 (zinc finger E-box binding homeobox 2): (TS25, RNA in situ)
- Kit (Kit proto-oncogene receptor tyrosine kinase): (TS25, RNA in situ); (TS25, RNA in situ) PMID:21905163
- Pelo (pelota mRNA surveillance and ribosome rescue factor): (TS25, RNA in situ) PMID:21905163; (TS25, RNA in situ)
- Wnt2 (WNT family member 2): (TS25, RNA in situ)
- Ndrg2 (N-myc downstream regulated gene 2): (TS23, RNA in situ)
- Crabp1 (cellular retinoic acid binding protein I): (TS25, RNA in situ); (TS25, RNA in situ) PMID:21905163
- Tmprss2 (transmembrane protease, serine 2): (TS25, RNA in situ)
- Bmi1 (Bmi1 proto-oncogene, polycomb ring finger): (TS25, RNA in situ) PMID:21905163; (TS25, RNA in situ)
- Fgf9 (fibroblast growth factor 9): (TS25, RNA in situ); (TS25, RNA in situ) PMID:21905163
- Amhr2 (anti-Mullerian hormone type 2 receptor): (TS25, RNA in situ) PMID:21905163; (TS25, RNA in situ)
- Kremen1 (kringle containing transmembrane protein 1): (TS25, RNA in situ) PMID:21905163; (TS25, RNA in situ)
- Cd44 (CD44 antigen): (TS25, RNA in situ)
- Gata2 (GATA binding protein 2): (TS23, RNA in situ)
- Ror2 (receptor tyrosine kinase-like orphan receptor 2): (TS25, RNA in situ) PMID:21905163; (TS25, RNA in situ)
- Dnmt3b (DNA methyltransferase 3B): (TS25, RNA in situ); (TS25, RNA in situ) PMID:21905163; 2 more
- Lrp5 (low density lipoprotein receptor-related protein 5): (TS25, RNA in situ); (TS25, RNA in situ) PMID:21905163
- Itga4 (integrin alpha 4): (TS25, RNA in situ)
- Dnmt3a (DNA methyltransferase 3A): (TS25, RNA in situ); (TS25, RNA in situ) PMID:21905163; 1 more
- Wnt3a (WNT family member 3A): (TS25, RNA in situ)
- Adgre1 (adhesion G protein-coupled receptor E1): (TS25, RNA in situ) PMID:21905163; (TS25, RNA in situ)
- Ror1 (receptor tyrosine kinase-like orphan receptor 1): (TS25, RNA in situ)
- Satb1 (special AT-rich sequence binding protein 1): (TS23, RNA in situ)
- Wif1 (Wnt inhibitory factor 1): (TS25, RNA in situ)
- Sema3c (sema domain, immunoglobulin domain (Ig), short basic domain, secreted, (semaphorin) 3C): (TS25, RNA in situ) PMID:21905163
- Etv1 (ets variant 1): (TS25, RNA in situ) PMID:21905163; (TS25, RNA in situ)
- Cd24a (CD24a antigen): (TS25, RNA in situ) PMID:21905163; (TS25, RNA in situ)
- Acta2 (actin alpha 2, smooth muscle, aorta): (TS25, RNA in situ); (TS25, RNA in situ) PMID:21905163
- Lrp6 (low density lipoprotein receptor-related protein 6): (TS25, RNA in situ) PMID:21905163

Structure: muscle layer of dorsal pelvic urethra of male
The muscle layer of dorsal pelvic urethra of male (TS:23-TS:27). The thicker layer of smooth muscle towards the outside of the pelvic urethra. Subdivided into dorsal/ventral (to TS:27). Marked by proteins expressed by smooth muscle cells, such as smooth muscle alpha actin (Acta2).
Identifier: EMAPA:31556
Parent terms: part of muscle layer of pelvic urethra of male
